GO term: cellular detoxification of nitrogen compound
Species: Candidozyma auris
Database: Gene Ontology annotations
Description: Any cellular process that reduces or removes the toxicity of nitrogenous compounds which are dangerous or toxic. This includes the aerobic conversion of toxic compounds to harmless substances.
Identifier: GO:0070458
Synonyms: cellular detoxification of nitrogenous compound
Parent terms: is a detoxification of nitrogen compound; is a cellular detoxification; part of cellular response to stress
Aspect: biological process
Evidence codes: IEA electronic annotation

Genes annotated directly (2):
- B9J08_002657: acts upstream of or within, IEA
- B9J08_002691: acts upstream of or within, IEA
